GO term: atrioventricular canal development
Species: Xenopus laevis
Database: Gene Ontology annotations
Description: The progression of the atrioventricular canal over time, from its formation to the mature structure. The atrioventricular canal is the part of the heart connecting the atrium to the cardiac ventricle.
Identifier: GO:0036302
Parent terms: is a animal gross anatomical part developmental process; part of heart development
Aspect: biological process
Evidence codes: ISS sequence or structural similarity

Genes annotated directly (2):
- foxn4.S (forkhead box N4 S homeolog): acts upstream of or within, ISS
- has2.S (hyaluronan synthase 2 S homeolog): acts upstream of or within, ISS
